multiple mitochondrial dysfunctions syndrome
Rattus norvegicus, Rat Genome Database disease ontology annotations

A mitochondrial metabolism disease that is characterized by reduced function of more than one stage of energy production resulting from mitochondria impairment.

Identifier: DOID:0070330
Synonyms: fatal multiple mitochondrial dysfunctions syndrome; fatal multiple mitochondrial dysfunction syndrome; MMDS; multiple mitochondrial dysfunctions syndromes
Parent terms: is a syndrome; is a mitochondrial metabolism disease
Child terms with annotated genes: multiple mitochondrial dysfunctions syndrome 6 (1); multiple mitochondrial dysfunctions syndrome 7 (1); episodic mitochondrial myopathy with optic atrophy and reversible leukoencephalopathy (1); auditory neuropathy and optic atrophy (1); multiple mitochondrial dysfunctions syndrome 9B (2); multiple mitochondrial dysfunctions syndrome 10 (1); multiple mitochondrial dysfunctions syndrome 1 (1); multiple mitochondrial dysfunctions syndrome 2 (1); multiple mitochondrial dysfunctions syndrome 3 (1); multiple mitochondrial dysfunctions syndrome 4 (1); multiple mitochondrial dysfunctions syndrome 5 (1)
Evidence codes: ISO sequence orthology

Genes annotated directly (4):
- Iba57 (iron-sulfur cluster assembly factor IBA57): ISO from CTD
- Isca1 (iron-sulfur cluster assembly 1): ISO from ClinVar PMID:25741868
- Isca2 (iron-sulfur cluster assembly 2): ISO from CTD; ISO from ClinVar PMID:25539947
- Nfu1 (NFU1 iron-sulfur cluster scaffold): ISO from CTD

Further genes annotated to more specific terms (7):
Gcsh, Ciao1, Bola3, Pmpcb, Fdx2, Thap1, Fdxr
